Organism: Danio rerio
Source: FishEnrichr library GO Molecular Function 2018
Set type: genes annotated to a Gene Ontology molecular function

Genes (47):
- cdh18b (cadherin 18, type 2b)
- LOC100329245 (cadherin-7)
- cdh7a (cadherin 7a)
- cdh19 (cadherin 19, type 2)
- dspb (desmoplakin b)
- cdh2 (cadherin 2, type 1, N-cadherin (neuronal))
- cdh5 (cadherin 5)
- cdh31 (cadherin 31)
- cdh16 (cadherin 16, KSP-cadherin)
- cdh1 (cadherin 1, type 1, E-cadherin (epithelial))
- ctnnd2a (catenin delta 2a)
- si:dkey-30c15
- cdh12a (cadherin 12a)
- pkp1b (plakophilin 1b)
- smtnl2 (smoothelin like 2)
- dspa (desmoplakin a)
- cdh6 (cadherin 6)
- pkp2 (plakophilin 2)
- pkp3b (plakophilin 3b)
- ppl (periplakin)
- jupa (junction plakoglobin a)
- cdh13 (cadherin 13, H-cadherin (heart))
- ctnna1 (catenin alpha 1)
- cdh4 (cadherin 4, type 1, R-cadherin (retinal))
- cdh28 (cadherin 28)
- arvcfa (ARVCF delta catenin family member a)
- cdh26
- cdh18a (cadherin 18, type 2a)
- ctnnb1 (catenin beta 1)
- macf1a (microtubule actin crosslinking factor 1a)
- pkp4 (plakophilin 4)
- cdh10a (cadherin 10, type 2a (T2-cadherin))
- eppk1 (epiplakin 1)
- cdh8 (cadherin 8)
- pleca (plectin a)
- ctnnd1 (catenin delta 1)
- ctnnb2 (catenin, beta 2)
- cdh17 (cadherin 17, LI cadherin (liver-intestine))
- cdh27 (cadherin 27)
- evpla (envoplakin a)
- pkp3a (plakophilin 3a)
- ctnnd2b (catenin delta 2b)
- cdh11 (cadherin 11, type 2, OB-cadherin (osteoblast))
- gna13a (G protein subunit alpha 13a)
- jupb (junction plakoglobin b)
- cdh15 (cadherin 15, type 1, M-cadherin (myotubule))
- arvcfb (ARVCF delta catenin family member b)

Gene list: cadherin binding (GO:0045296)
